apical part of cell
Xenopus laevis, Gene Ontology annotations

The region of a polarized cell that forms a tip or is distal to a base. For example, in a polarized epithelial cell, the apical region has an exposed surface and lies opposite to the basal lamina that separates the epithelium from other tissue.

Identifier: GO:0045177
Synonyms: apical region of cell
Parent terms: is a cellular anatomical structure
Child terms with annotated genes: brush border (4); apical plasma membrane (129)
Aspect: cellular component
Evidence codes: IDA direct assay; IEA electronic annotation

Genes annotated directly (3):
- myo7a.L (myosin 7a L homeolog): located in, IEA
- intu.S (inturned planar cell polarity protein S homeolog): located in, IDA PMID:16493421
- si.L (sucrase-isomaltase L homeolog): located in, IEA

Further genes annotated to more specific terms (130):
- abcb11.2.S (ATP binding cassette subfamily B member 11, gene 2 S homeolog)
- abcc4.L (ATP binding cassette subfamily C member 4 L homeolog)
- abcc5.L (ATP binding cassette subfamily C member 5 L homeolog)
- abcg2.L (ATP binding cassette subfamily G member 2 (Junior blood group) L homeolog)
- abcg2.S (ATP binding cassette subfamily G member 2 (Junior blood group) S homeolog)
- ace2.L (angiotensin converting enzyme 2 L homeolog)
- ace2.S (angiotensin converting enzyme 2 S homeolog)
- acy3.L (aminoacylase 3 L homeolog)
- adcy8.L (adenylate cyclase 8 (brain) L homeolog)
- adcy8.S (adenylate cyclase 8 (brain) S homeolog)
- akr1a1.L (aldo-keto reductase family 1, member A1 (aldehyde reductase) L homeolog)
- akr1a1.S (aldo-keto reductase family 1, member A1 (aldehyde reductase) S homeolog)
- anxa13.L (annexin A13 L homeolog)
- anxa13.S (annexin A13 S homeolog)
- aqp2.L (aquaporin 2 L homeolog)
- aqp2.S (aquaporin 2 S homeolog)
- aqp5.S (aquaporin 5 S homeolog)
- aqp8.L (aquaporin 8 L homeolog)
- aqp8.S (aquaporin 8 S homeolog)
- atp4b.L (ATPase H+/K+ transporting subunit beta L homeolog)
- atp4b.S (ATPase H+/K+ transporting subunit beta S homeolog)
- atp6v1b2.L (ATPase, H+ transporting, lysosomal 56/58kDa, V1 subunit B2 L homeolog)
- atp6v1b2.S (ATPase, H+ transporting, lysosomal 56/58kDa, V1 subunit B2 S homeolog)
- cd36.L (CD36 molecule (CD36 blood group) L homeolog)
- cd36.S (CD36 molecule (CD36 blood group) S homeolog)
- celsr2.L (cadherin EGF LAG seven-pass G-type receptor 2 L homeolog)
- cfap126.L (cilia and flagella associated protein 126 L homeolog)
- cftr.L (cystic fibrosis transmembrane conductance regulator L homeolog)
- cftr.S (cystic fibrosis transmembrane conductance regulator S homeolog)
- cpo.3.L (carboxypeptidase O gene 3 L homeolog)
- cpo.L (carboxypeptidase O gene 1 L homeolog)
- crb2.L (crumbs 2, cell polarity complex component L homeolog)
- crb2.S (crumbs 2, cell polarity complex component S homeolog)
- cybrd1.L (cytochrome b reductase 1 L homeolog)
- cybrd1.S (cytochrome b reductase 1 S homeolog)
- dlg1.L (discs, large homolog 1 L homeolog)
- dlg1.S (discs, large homolog 1 S homeolog)
- dll1.L (delta-like 1 L homeolog)
- dll1.S (delta-like 1 S homeolog)
- dpp4.S (dipeptidyl-peptidase 4 S homeolog)
- dstyk.S (dual serine/threonine and tyrosine protein kinase S homeolog)
- duoxa1.L (dual oxidase maturation factor 1 L homeolog)
- ecrg4.L (ECRG4 augurin precursor L homeolog)
- emp2.L (epithelial membrane protein 2 L homeolog)
- emp2.S (epithelial membrane protein 2 S homeolog)
- fxyd1.L (FXYD domain containing ion transport regulator 1 L homeolog)
- fxyd1.S (FXYD domain containing ion transport regulator 1 S homeolog)
- fzd3.L (frizzled class receptor 3 L homeolog)
- fzd3.S (frizzled class receptor 3 S homeolog)
- fzd6.L (frizzled class receptor 6 L homeolog)
- fzd6.S (frizzled class receptor 6 S homeolog)
- gja1.L (gap junction protein alpha 1 L homeolog)
- gpr143.L (G protein-coupled receptor 143 L homeolog)
- gpr143.S (G protein-coupled receptor 143 S homeolog)
- kcne2.L (potassium channel, voltage gated subfamily E regulatory beta subunit 2 L homeolog)
- kcnk1.L (potassium channel, two pore domain subfamily K, member 1 L homeolog)
- kcnk1.S (potassium channel, two pore domain subfamily K, member 1 S homeolog)
- kcnk6.L (potassium channel, two pore domain subfamily K, member 6 L homeolog)
- kcnk6.S (potassium channel, two pore domain subfamily K, member 6 S homeolog)
- kcnk7.L (potassium channel, two pore domain subfamily K, member 7 L homeolog)
- lrp2.L (LDL receptor related protein 2 L homeolog)
- mpdz.L (multiple PDZ domain protein L homeolog)
- muc1.S (mucin 1, cell surface associated S homeolog)
- naaladl1.L (N-acetylated alpha-linked acidic dipeptidase-like 1 L homeolog)
- pals1.L (protein associated with LIN7 1, MAGUK p55 family member L homeolog)
- pllp.L (plasmolipin L homeolog)
- pllp.S (plasmolipin S homeolog)
- plpp1.L (phospholipid phosphatase 1 L homeolog)
- ripor2.L (RHO family interacting cell polarization regulator 2 L homeolog)
- ripor2.S (RHO family interacting cell polarization regulator 2 S homeolog)
- scnn1a.L (sodium channel, non voltage gated 1 alpha subunit L homeolog)
- scnn1a.S (sodium channel, non voltage gated 1 alpha subunit S homeolog)
- scnn1b.L (sodium channel, non voltage gated 1 beta subunit L homeolog)
- scnn1b.S (sodium channel, non voltage gated 1 beta subunit S homeolog)
- scnn1g.L (sodium channel, non voltage gated 1 gamma subunit L homeolog)
- scnn1g.S (sodium channel, non voltage gated 1 gamma subunit S homeolog)
- septin7.L (septin 7 L homeolog)
- shroom1.L (shroom family member 1 L homeolog)
- shroom3.L (shroom family member 3 L homeolog)
- slc15a2.L (solute carrier family 15 member 2 L homeolog)
- slc15a2.S (solute carrier family 15 member 2 S homeolog)
- slc16a1.L (solute carrier family 16 member 1 L homeolog)
- slc16a1.S (solute carrier family 16 member 1 S homeolog)
- slc19a1.L (solute carrier family 19 (folate transporter), member 1 L homeolog)
- slc20a2.L (solute carrier family 20 (phosphate transporter), member 2 L homeolog)
- slc20a2.S (solute carrier family 20 (phosphate transporter), member 2 S homeolog)
- slc22a5.L (solute carrier family 22 member 5 L homeolog)
- slc26a1.L (solute carrier family 26 (anion exchanger), member 1 L homeolog)
- slc26a2.L (solute carrier family 26 member 2 L homeolog)
- slc26a2.S (solute carrier family 26 member 2 S homeolog)
- slc30a6.L (solute carrier family 30 (zinc transporter), member 6 L homeolog)
- slc30a6.S (solute carrier family 30 (zinc transporter), member 6 S homeolog)
- slc31a1.L (solute carrier family 31 (copper transporter), member 1 L homeolog)
- slc31a1.S (solute carrier family 31 (copper transporter), member 1 S homeolog)
- slc34a2.L (solute carrier family 34 member 2 L homeolog)
- slc34a2.S (solute carrier family 34 member 2 S homeolog)
- slc34a3.L (solute carrier family 34 (type II sodium/phosphate cotransporter), member 3 L homeolog)
- slc39a14.L (solute carrier family 39 (zinc transporter), member 14 L homeolog)
- slc39a14.S (solute carrier family 39 (zinc transporter), member 14 S homeolog)
- slc39a3.L (solute carrier family 39 member 3 L homeolog)
- slc39a3.S (solute carrier family 39 member 3 S homeolog)
- slc39a4.S (solute carrier family 39 (zinc transporter), member 4 S homeolog)
- slc3a1.L (solute carrier family 3 (amino acid transporter heavy chain), member 1 L homeolog)
- slc44a4.L (solute carrier family 44 member 4 L homeolog)
- slc46a1.L (solute carrier family 46 (folate transporter), member 1 L homeolog)
- slc4a7.L (solute carrier family 4, sodium bicarbonate cotransporter, member 7 L homeolog)
- slc4a7.S (solute carrier family 4, sodium bicarbonate cotransporter, member 7 S homeolog)
- slc4a8.S (solute carrier family 4, sodium bicarbonate cotransporter, member 8 S homeolog)
- slc5a11.L (solute carrier family 5 (sodium/inositol cotransporter), member 11 L homeolog)
- slc5a12.L (solute carrier family 5 member 12 L homeolog)
- slc5a12.S (solute carrier family 5 member 12 S homeolog)
- slc5a2.L (solute carrier family 5 (sodium/glucose cotransporter), member 2 L homeolog)
- slc5a3.L (solute carrier family 5 member 3 L homeolog)
- slc5a3.S (solute carrier family 5 member 3 S homeolog)
- slc5a6.L (solute carrier family 5 (sodium/multivitamin and iodide cotransporter), member 6 L homeolog)
- slc5a8.L (solute carrier family 5 member 8, gene 1 L homeolog)
- slc60a2.S (solute carrier family 60 member 2 S homeolog)
- slc67a1.L (solute carrier family 67 member 1 L homeolog)
- slc7a13.S (solute carrier family 7 (anionic amino acid transporter), member 13 S homeolog)
- slc7a9.L (solute carrier family 7 (amino acid transporter light chain, bo,+ system), member 9 L homeolog)
- slc7a9.S (solute carrier family 7 (amino acid transporter light chain, bo,+ system), member 9 S homeolog)
- spef1.L (sperm flagellar 1 L homeolog)
- spef1.S (sperm flagellar 1 S homeolog)
- tmem114.L (transmembrane protein 114 L homeolog)
- tmem114.S (transmembrane protein 114 S homeolog)
- tmem30a.L (transmembrane protein 30A L homeolog)
- ush1c.S (USH1 protein network component harmonin S homeolog)
- wdpcp.L (WD repeat containing planar cell polarity effector L homeolog)
- XB5799637.L (provisional ortholog of gamma-aminobutyric acid type A receptor subunit pi L homeolog)
- zmynd10.L (zinc finger MYND-type containing 10 L homeolog)
